Phenotype: Plantar flexion contracture
Species: Homo sapiens
Database: Human Phenotype Ontology gene annotations
Description: A type of contracture in which the plantar flexion muscles are contracted.
Identifier: HP:0008112
Synonyms: Plantar flexion contractures
Parent terms: is a Ankle contracture

Genes with this phenotype in their diseases (1):
- REEP1 (receptor accessory protein 1): spinal muscular atrophy, distal, autosomal recessive, 6 (OMIM:620011, 1/1)
